# CYP2C9

Organism: Homo sapiens
Source: Harmonizome dataset Pathway Commons Protein-Protein Interactions
Set type: interacting protein
Association: protein-protein associations from low-throughput or high-throughput protein-protein interaction data
Measurement: association by data aggregation

cytochrome P450, family 2, subfamily C, polypeptide 9. This gene encodes a member of the cytochrome P450 superfamily of enzymes. The cytochrome P450 proteins are monooxygenases which catalyze many reactions involved in drug metabolism and synthesis of cholesterol, steroids and other lipids. This protein localizes to the endoplasmic reticulum and its expression is induced by rifampin. The enzyme is known to metabolize many xenobiotics, including phenytoin, tolbutamide, ibuprofen and S-warfarin. Studies identifying individuals who are poor metabolizers of phenytoin and tolbutamide suggest that this gene is polymorphic. The gene is located within a cluster of cytochrome P450 genes on chromosome 10q24. [provided by RefSeq, Jul 2008] (NCBI Entrez Gene Database, 1559)

Genes (9):
CDC37, CYP2D6, ECSIT, MAST1, POR, RAB3D, RNF32, STAMBP, STAT5A

Link: http://www.ncbi.nlm.nih.gov/gene/1559
